Organism: Homo sapiens
Source: Enrichr library BioPlex 2017
Set type: proteins that physically interact with the named protein or belong to its complex
Resource: http://bioplex.hms.harvard.edu/

Genes (17):
TPRA1 PMEL SPINT2 GDPD5 IL17RB CDHR5 TMPRSS3 PCDHGA5 PCDHA3 IL9R PCDHB16 LRRTM1 MINDY2 KCNS3 EVA1C SCN3B PCDHGB4

Set: RETSAT
